X-linked mutilating palmoplantar keratoderma with periorificial keratotic plaques
Rattus norvegicus, Rat Genome Database disease ontology annotations

A mutilating palmoplantar keratoderma with periorificial keratotic plaques that has material basis in hemizygous mutation in the MBTPS2 gene on chromosome Xp22.12.

Identifier: DOID:0112012
Synonyms: OLMSX; PPKMX; X-linked Olmsted syndrome
Parent terms: is a X-linked recessive disease; is a mutilating palmoplantar keratoderma with periorificial keratotic plaques
Evidence codes: ISO sequence orthology

Genes annotated directly (1):
- Mbtps2 (membrane-bound transcription factor peptidase, site 2): ISO from OMIM; ISO from ClinVar PMID:25741868
